Organism: Nakaseomyces glabratus CBS 138
Source: Candida Genome Database phenotype annotations

Genes whose perturbation gives this phenotype (5):
- SNF2 (SWI/SNF catalytic subunit SNF2): null, haploid, classical genetics, elevated β-glucan and chitin content PMID:38632999
- CHS3 (chitin synthase CHS3): null, haploid, classical genetics, significantly thickened cell wall mannoprotein layer PMID:21453325
- AWP14: reduction of function, haploid, classical genetics, reduced binding to chitin PMID:34869084
- CHS3B (CHS3B): null, haploid, classical genetics, significantly thickened chitin-glucan layer PMID:21453325
- MNN10 (alpha-1,6-mannosyltransferase): null, haploid, classical genetics, increased exposure of cell wall polysaccharides PMID:40233931

Phenotype: cell wall morphology: abnormal
The size, shape, or appearance of the cell wall.
